Organism: Mus musculus
Source: Enrichr library Allen Brain Atlas
Set type: genes expressed above or below the brain average in a brain structure
Resource: http://www.brain-map.org/

Up-regulated or higher (301):
AIM1, Rab37, St3gal4, Kcnj12, Gabra4, Hycc2, Flnb, Galnt17, F2r, Prkch, Fam20c, Gpr4, Gjc1, Mrps28, Alx4, Rhoc, Paqr8, Nhlh2, Cenpk, Plcb4, Fah, Hmmr, Eml1, LHFP, St6galnac1,
Siglecl1, Tbck, Arhgap28, Prkd1, Arsj, Tcf7l2, Atxn7l2, Cbx4, Ccdc125, Sptlc2, Irs2, Rhobtb3, Plekhg1, Septin10, Atp11c, Fancl, Mrpl51, Rorb, Gpc1, Grid2ip, Homer2, Plekha7, Col6a6, Apbb2, Slc15a5,
Slitrk6, Ddah1, Bphl, Uros, Tafa4, Tln2, Trpm5, Syt9, Iqce, Lyrm4, Clmn, Gss, Lef1, Vwc2, Fgd3, Corin, Mbip, Samd5, Ccdc134, Sema6a, Gbe1, Amotl1, Creg1, Oplah, Grm1,
Cbx8, Zap70, Serpina10, Dnaaf19, Snapc5, Kitl, Pde7b, Ogg1, Entrep1, Lrrtm1, AKR1C4, Hesx1, Mtmr1, Olr1, Nanos3, Prox1, Mmp15, Osbpl5, Adgra1, Vangl1, Fhdc1, Shc3, Phlpp1, Grk5, Eml3,
Chrna4, Zdhhc22, Trdmt1, Afap1, Hexim1, Ptpn3, Fem1c, Epn3, Pusl1, Adamts19, Wnt3, Iyd, Atp10a, Mybph, Cit, TAS2R13, C1ORF174, Igf1r, Vgll1, Secisbp2l, Zdhhc11, Loxl3, Gtf2ird1, Hrh3, Ifit2,
Tm7sf2, Slc39a13, Gdpd5, Bok, Nrl, Rab4a, Gpr107, Cacna1c, Cwh43, Foxi3, Zfat, Fam110b, Cdk18, Ybey, Ptpn7, Myh13, Cacng5, Ankrd22, Ppp2r5d, Sat1, Inpp4b, Trim39, Chrnb2, Mefv, Nherf1,
Rims3, Tekt5, Zscan12, Ntng1, Ddhd1, Hdac9, Extl3, Glyat, Cnksr3, Rora, Angpt2, Frmd4a, Sh3kbp1, Nkd1, Scml4, Nrip3, Clvs1, Ift57, Txndc8, Atrx, Sh3d19, Ptpn4, Ppp4r4, Ankrd34c, Setd7,
Far2, Kcnq3, Rasl11a, Shisal1, Lif, Trpm6, Rit1, Glipr2, L1cam, Ehbp1, Gpat2, Rrad, Rnf220, Trpc3, Oas2, Gpr12, Opn3, Rgs16, Lamp2, Vsig8, Gabrd, Tspan9, Sash1, Senp8, Prkcd,
Cd3d, Retreg1, Abhd12b, Tgds, Tmem131, Trim17, Tlcd4, Anapc7, Pirb, Pappa2, Awat2, Kcnc2, Itgae, Chst8, Prss37, Neil2, Mospd2, Avpi1, Dop1a, Ttc19, Kcna4, Tpd52l1, Slc25a37, Mrgprd, Gsto2,
Zfp423, Cyp17a1, Nudt1, Slc29a1, Pdp1, Syt6, Or4e2, Leng9, Col2a1, Drd3, Tnnt1, Adarb2, Tspan11, ZNF558, Irag1, Wtap, Myo1b, Xylt2, Sik3, Cntn4, Nfe2l3, Inpp5a, Adpgk, Pakap, Ifnb1,
Lrtm2, Tbc1d25, Esyt2, Ctnnd1, Fras1, Khdc4, Iah1, Synj2, Acsl3, Gdf11, Fam163a, Nr2f1, Tmem163, C9ORF142, SLC35E2B, Xrra1, Lancl3, Prom2, Ero1b, Ramp3, Them5, B4galt5, Adarb1, Ccm2, Ptar1,
Fryl, Sdk2, Epo, Socs6, Ccdc136, Ppard, Rreb1, Gemin7, Zmat4, Alpi, Meox2, C2ORF88, Sdk1, Ppfibp1, Zscan21, Cdyl, Fign, Akr1e1, Fzd6, Slc5a9, Marco, Arl5c, Crybb3, Mical2, Phactr4,
Bmper

Down-regulated or lower (300):
Rspo3, Ssbp2, Eif4enif1, Rfx3, Cubn, Prrx1, Smagp, Timd4, Zfp518a, Zdbf2, Rps19, Parm1, Smg5, Rnf213, Gprin1, Cntnap4, Rps10, Nme8, Rabl3, Pcsk1, Hcn1, Nfxl1, Slc36a4, Gnpnat1, Kcnc4,
Pex26, Casp8, Cdc7, Rxfp3, L3mbtl4, Kcnv2, Gtf2h2, Dlgap2, Lhx5, Me2, Tor1a, Ntrk3, Tmco1, Nova1, Lama3, Hdac10, Impa2, Ano9, Cdkl4, Topors, Dab1, Gse1, Sla, Cdkn2c, Gpr26,
Gcnt2, Kifc1, Rpap1, Pde3b, Crh, Trpc7, Slc39a6, Rrm2b, Panx1, Ldoc1, Nmu, Tle6, Rab3b, Cacna1e, Mpped2, Asxl3, Ctsk, Fbxo10, Prss12, Psmd12, Tmem185b, Itfg1, Hdac7, Il2rb, Ints8,
Bik, Borcs5, Grpr, Abhd5, Eif3k, Penk, Septin14, Slc9a9, Mrps18c, Gsdma, Aqr, Lysmd3, Layn, Cpne6, Ift46, Lmnb2, Ntn3, Atp10b, Cabp7, Tmem219, Cnr1, Pabpc4, Tram2, C2ORF61, Sardh,
Scgb3a1, Asphd2, Gbp5, Apoc2, Xtbd1, Wdhd1, C12ORF43, MGC50722, Lrrc55, Asl, Ube2g2, Tbc1d1, Ubr1, Dscam, Sp6, Gask1b, Fbxo16, Stx19, Ryr2, Zfp711, Vamp4, Ebf1, Entpd6, Slc22a5, OR2T8,
Slc7a14, C1ORF228, Sorcs1, Rgs10, Gpr85, Pcgf6, Alcam, Stag1, Gmppa, Syn3, S100a10, Hs6st2, Gmip, Nsmce1, Flrt3, Fxyd6, Usp25, Cdx2, Ido1, Sspo, Slc5a3, Brd8, C3, Sh3rf3, Ccdc15,
Gmps, Vangl2, Neurl1a, Vav2, Mmp17, Ms4a3, Prex2, Rnps1, Lman2l, Lair1, Gabrg1, Nxn, KIAA1522, Bmp5, Wfikkn1, Msgn1, Gstm4, Fundc1, Best2, Tlr1, Chl1, HIST2H3A, ZNF483, Samd4, Fuz,
Peg10, Trim27, Zmym4, Trhde, Hus1, Negr1, Slc5a11, Chst7, Dcaf4, Soat2, Acat2, Aimp2, Ccl22, Nt5c1a, Gtf2a2, Cxcr1, Bcl10, Hao2, Hunk, Dytn, Cog5, Nhs, Inhbc, Abcb4, Pknox2, Bcl2l10,
Col6a1, Atp8a1, Pgghg, Golph3l, Rgs2, Cadps2, Trdn, Col9a2, Ctss, Arf3, Psme1, Gna15, Srgap3, Barx1, Sv2c, Nup155, Polr2g, Arl4a, Rhoq, Usp46, Pdgfd, Mboat7, As3mt, Rps12, Radil,
Cdkn2b, Ptch1, Kpna3, Cldnd1, Marchf4, Faim, Lztfl1, Erap1, Cdh9, Mgat4c, Cxcl10, Tmprss6, C12ORF42, Reln, Svop, Zfyve26, Cdk5, Tmem128, Garin5a, Slit2, Psd, Dhrs7, Mob3b, Afdn, Etfb,
Dpagt1, Slc5a7, Gpr87, Tsc1, Hps4, Rcl1, Mpp4, Chst15, Cblc, Ctdspl, P2ry10, Pde4b, Nufip1, Insyn2a, Ppp1r14d, Ankfn1, Gcat, Slc26a8, Galnt2, Zfand2b, C19ORF44, Tpbg, Trpc5, Tmem131l, Dsc3,
Il16, Mlc1, Coq4, Ypel5, Vps26b, Gpr18, Acsm3, Ptpru, Crhbp, Gpr171, Ccr8, Tram1l1, Ppil1, Ttll12, Ngef, Tle1, Egfl6, Prmt2, Sfrp1, Lyzl4, Plk5, Slc35e3, Cntf, Tbc1d8b

Gene set: ventral lateral nucleus
